Organism: Homo sapiens
Source: miEAA, miRTarBase mature

microRNAs (20):
hsa-miR-1287-3p, hsa-miR-4753-3p, hsa-miR-4755-5p, hsa-miR-130b-5p, hsa-miR-1248, hsa-miR-211-5p, hsa-miR-627-3p, hsa-miR-4446-5p, hsa-miR-204-5p, hsa-miR-4778-3p, hsa-miR-5583-5p, hsa-miR-5006-3p, hsa-miR-216b-5p, hsa-miR-216a-5p, hsa-miR-5584-3p, hsa-miR-6875-3p, hsa-miR-3129-3p, hsa-miR-5088-3p, hsa-miR-6832-3p, hsa-miR-623

microRNA set: UGT2B28
